Organism: Sus scrofa
Source: Gene Ontology annotations
Aspect: biological process
Evidence codes: IEA electronic annotation

Genes annotated directly: involved in, IEA (5):
FAIM2, HSPA5, SEZ6L, SEZ6L2, UQCRQ

Further genes annotated to more specific terms (5):
- CEND1 (cell cycle exit and neuronal differentiation 1)
- COQ8B (coenzyme Q8B)
- DLL1 (delta like canonical Notch ligand 1)
- KIF14 (kinesin family member 14)
- WHRN (whirlin)

GO term: cerebellar Purkinje cell layer development
The process whose specific outcome is the progression of the cerebellar Purkinje cell layer over time, from its formation to the mature structure. The Purkinje cell layer lies just underneath the molecular layer of the cerebellar cortex. It contains the neuronal cell bodies of the Purkinje cells that are arranged side by side in a single layer. Candelabrum interneurons are vertically oriented between the Purkinje cells. Purkinje neurons are inhibitory and provide the output of the cerebellar cortex through axons that project into the white matter. Extensive dendritic trees from the Purkinje cells extend upward in a single plane into the molecular layer where they synapse with parallel fibers of granule cells.
Identifier: GO:0021680
Parent terms: is a animal gross anatomical part developmental process; part of cerebellar cortex development
Child terms with annotated genes: cerebellar Purkinje cell layer morphogenesis (6)
